# olfactory pit

Organism: Danio rerio
Source: Alliance of Genome Resources curated wild-type expression
Aspect: zebrafish anatomy

Genes expressed here (53):
- rsph9 (radial spoke head component 9): (Larval:Protruding-mouth, immunohistochemistry) PMID:27687975
- rp2 (RP2 activator of ARL3 GTPase): (Hatching:Long-pec, RNA in situ) PMID:26134862; (Larval:Protruding-mouth, RNA in situ) PMID:26134862
- rltgr (RAMP-like triterpene glycoside receptor): (Larval:Days 7-13, immunohistochemistry) PMID:29044184; (Hatching:Long-pec, immunohistochemistry) PMID:29044184; 2 more
- col12a1a (collagen, type XII, alpha 1a): (Hatching:Long-pec, RNA in situ) PMID:18983916
- unc119b (unc-119 lipid binding chaperone B): (Larval:Day 4, RNA in situ) PMID:31055152; (Larval:Day 4, immunohistochemistry) PMID:15593328
- foxj1a (forkhead box J1a): (Larval:Day 4, RNA in situ) PMID:18956329
- cadm2a (cell adhesion molecule 2a): (Larval:Day 5, immunohistochemistry) PMID:21456004
- fgf8a (fibroblast growth factor 8a): (Hatching:Long-pec, RNA in situ) PMID:19782672
- odad3 (outer dynein arm docking complex subunit 3): (Hatching:Long-pec, RNA in situ) PMID:24067530
- tfe3b (transcription factor binding to IGHM enhancer 3b): (Hatching:Long-pec, RNA in situ) PMID:21932325
- oxr1b (oxidation resistance 1b): (Hatching:Long-pec, RNA in situ) PMID:23567754
- scn1ba (sodium channel, voltage-gated, type I, beta a): (Larval:Protruding-mouth, RNA in situ) PMID:17623064; (Hatching:Long-pec, immunohistochemistry) PMID:17623064; 5 more
- nolc1 (nucleolar and coiled-body phosphoprotein 1): (Hatching:Long-pec, RNA in situ) PMID:22295061
- nell2b (neural EGFL like 2b): (Larval:Day 5, RNA in situ) PMID:35691514; (Larval:Day 4, RNA in situ) PMID:35691514; 1 more
- unc119a1 (unc-119 lipid binding chaperone a1): (Larval:Day 4, RNA in situ) PMID:31055152
- brpf1 (bromodomain and PHD finger containing, 1): (Larval:Protruding-mouth, RNA in situ) PMID:18469222
- pvalb5 (parvalbumin 5): (Larval:Protruding-mouth, RNA in situ) PMID:20943912
- sox9b (SRY-box transcription factor 9b): (Hatching:Long-pec, RNA in situ) PMID:39320016
- elf3 (E74 like ETS transcription factor 3): (Larval:Protruding-mouth, RNA in situ) PMID:36383615
- agtpbp1 (ATP/GTP binding carboxypeptidase 1): (Larval:Day 6, RNA in situ) PMID:26161877
- rer1 (retention in endoplasmic reticulum sorting receptor 1): (Larval:Protruding-mouth, RNA in situ) PMID:23479743; (Hatching:Long-pec, immunohistochemistry) PMID:23479743
- mt2 (metallothionein 2): (Larval:Protruding-mouth, RNA in situ) PMID:15276328
- mcoln1b (mucolipin TRP cation channel 1b): (Larval:Protruding-mouth, RNA in situ) PMID:23585356; (Larval:Day 4, RNA in situ) PMID:23585356
- atp11c (ATPase phospholipid transporting 11C (ATP11C blood group)): (Larval:Protruding-mouth, RNA in situ) PMID:32344036; (Larval:Day 4, RNA in situ) PMID:32344036
- gnaia (guanine nucleotide binding protein (G protein), alpha inhibiting activity polypeptide a): (Larval:Protruding-mouth, RNA in situ) PMID:21242316
- arl13b (ARF like GTPase 13B): (Larval:Protruding-mouth, immunohistochemistry) PMID:32453716
- cntn4 (contactin 4): (Hatching:Long-pec, RNA in situ) PMID:34958801
- bhlhe22 (basic helix-loop-helix family, member e22): (Larval:Protruding-mouth, RNA in situ) PMID:21688347
- scn1bb (sodium channel, voltage-gated, type I, beta b): (Larval:Day 5, immunohistochemistry) PMID:19020043
- grhl1 (grainyhead like transcription factor 1): (Larval:Day 5, RNA in situ) PMID:19757382
- ift46 (intraflagellar transport 46 homolog (Chlamydomonas)): (Larval:Day 4, RNA in situ) PMID:25722189; (Larval:Protruding-mouth, RNA in situ) PMID:25722189
- eya1 (EYA transcriptional coactivator and phosphatase 1): (Hatching:Long-pec, RNA in situ) PMID:34958801
- ttpa (tocopherol (alpha) transfer protein): (Larval:Day 5, immunohistochemistry) PMID:34208660
- dnaaf5 (dynein axonemal assembly factor 5): (Larval:Protruding-mouth, RNA in situ) PMID:42029186
- aplp2 (amyloid beta precursor like protein 2): (Hatching:Long-pec, RNA in situ) PMID:34958801
- cspp1a (centrosome and spindle pole associated protein 1a): (Hatching:Long-pec, RNA in situ) PMID:24360808
- unc119c (unc-119 lipid binding chaperone c): (Larval:Day 4, RNA in situ) PMID:31055152
- perp (p53 apoptosis effector related to pmp22): (Pharyngula:Prim-25, RNA in situ) PMID:15529176
- bdnf (brain derived neurotrophic factor): (Larval:Day 5, RNA in situ) PMID:24588510; (Larval:Days 7-13, RNA in situ) PMID:24588510
- dnaaf19 (dynein axonemal assembly factor 19): (Hatching:Long-pec, RNA in situ) PMID:22581229
- dnaaf11 (dynein axonemal assembly factor 11): (Larval:Protruding-mouth, immunohistochemistry) PMID:18539122
- trpv4 (transient receptor potential cation channel, subfamily V, member 4): (Larval:Protruding-mouth, RNA in situ) PMID:17161658; (Pharyngula:Prim-15, RNA in situ) PMID:17161658
- arl13a (ARF like GTPase 13A): (Larval:Day 4, RNA in situ) PMID:30009987
- dnaaf9 (dynein axonemal assembly factor 9): (Larval:Protruding-mouth, RNA in situ) PMID:42029186
- catip (ciliogenesis associated TTC17 interacting protein): (Hatching:Long-pec, RNA in situ) PMID:24475127
- tp73 (tumor protein p73): (Larval:Day 5, RNA in situ) PMID:14659876
- nell2a (neural EGFL like 2a): (Larval:Day 5, RNA in situ) PMID:35691514; (Larval:Day 4, RNA in situ) PMID:35691514
- foxj1b (forkhead box J1b): (Hatching:Long-pec, RNA in situ) PMID:18956329
- aplp1 (amyloid beta precursor like protein 1): (Hatching:Long-pec, RNA in situ) PMID:34958801
- lmln (leishmanolysin like peptidase): (Hatching:Long-pec, immunohistochemistry) PMID:23422038
- gnal (G protein subunit alpha L): (Larval:Protruding-mouth, RNA in situ) PMID:21242316
- cntn5 (contactin 5): (Hatching:Long-pec, RNA in situ) PMID:34958801
- cxcr4b (C-X-C motif chemokine receptor 4b): (Pharyngula:Prim-15, RNA in situ) PMID:23078916

Identifier: ZFA:0000130
Synonyms: nasal canal; nasal cavity; nasal pit; olfactory cavity
Parent terms: is a anatomical entity; is a anatomical space; part of peripheral olfactory organ
